# ELF1 17652178 CHIPCHIP JURKAT HUMAN

Organism: Homo sapiens
Source: ChEA3, literature ChIP-seq library
Content: genes bound by the factor in one published ChIP-seq study

Putative targets (113):
- ACOX1 (acyl-CoA oxidase 1)
- ACTMAP (actin maturation protease)
- ACTR3 (actin related protein 3)
- ACTR6 (actin related protein 6)
- APTX (aprataxin)
- ATG4C (autophagy related 4C cysteine peptidase)
- B3GNT6 (UDP-GlcNAc:betaGal beta-1,3-N-acetylglucosaminyltransferase 6)
- BLOC1S3 (biogenesis of lysosomal organelles complex 1 subunit 3)
- BLTP2 (bridge-like lipid transfer protein family member 2)
- BNIP2 (BCL2 interacting protein 2)
- BRMS1 (BRMS1 transcriptional repressor and anoikis regulator)
- C1D (C1D nuclear receptor corepressor)
- C2CD2L (C2CD2 like)
- CCNK (cyclin K)
- CD164 (CD164 molecule)
- CD2BP2 (CD2 cytoplasmic tail binding protein 2)
- CDC45 (cell division cycle 45)
- CEP57 (centrosomal protein 57)
- CFAP77 (cilia and flagella associated protein 77)
- CIBAR2 (CBY1 interacting BAR domain containing 2)
- COPE (coat protein complex I subunit epsilon)
- CORO7 (coronin 7)
- CYB5R4 (cytochrome b5 reductase 4)
- DDX49 (DEAD-box helicase 49)
- DLX3 (distal-less homeobox 3)
- DNAJA3 (DnaJ heat shock protein family (Hsp40) member A3)
- DOK2 (docking protein 2)
- DPAGT1 (dolichyl-phosphate N-acetylglucosaminephosphotransferase 1)
- ELF2 (E74 like ETS transcription factor 2)
- ELP3 (elongator acetyltransferase complex subunit 3)
- ERCC5 (ERCC excision repair 5, endonuclease)
- ERH (ERH mRNA splicing and mitosis factor)
- FAM32A (family with sequence similarity 32 member A)
- FAM76B (family with sequence similarity 76 member B)
- FDXR (ferredoxin reductase)
- GABPB2 (GA binding protein transcription factor subunit beta 2)
- GNL3L (G protein nucleolar 3 like)
- GOLT1B (golgi transport 1B)
- GSK3A (glycogen synthase kinase 3 alpha)
- GTF2E1 (general transcription factor IIE subunit 1)
- GTF3C5 (general transcription factor IIIC subunit 5)
- IFT70B (intraflagellar transport 70B)
- IGBP1 (immunoglobulin binding protein 1)
- ING4 (inhibitor of growth family member 4)
- IRAK4 (interleukin 1 receptor associated kinase 4)
- MAP3K11 (mitogen-activated protein kinase kinase kinase 11)
- MEIS1 (Meis homeobox 1)
- METTL13 (methyltransferase 13, eEF1A N-terminus and K55)
- MON1B (MON1 vesicular trafficking associated B)
- MRPL18 (mitochondrial ribosomal protein L18)
- MTFR2 (mitochondrial fission regulator 2)
- NAT1 (N-acetyltransferase 1)
- NBR1 (NBR1 autophagy cargo receptor)
- NBR2 (neighbor of BRCA1 lncRNA 2)
- NCLN (nicalin)
- NELFE (negative elongation factor complex member E)
- NFIA (nuclear factor I A)
- NUDT5 (nudix hydrolase 5)
- PARP4 (poly(ADP-ribose) polymerase family member 4)
- PES1 (pescadillo ribosomal biogenesis factor 1)
- PEX12 (peroxisomal biogenesis factor 12)
- PEX2 (peroxisomal biogenesis factor 2)
- PFDN6 (prefoldin subunit 6)
- PLA2G6 (phospholipase A2 group VI)
- PPCS (phosphopantothenoylcysteine synthetase)
- PYROXD1 (pyridine nucleotide-disulphide oxidoreductase domain 1)
- RABL3 (RAB, member of RAS oncogene family like 3)
- RALY (RALY heterogeneous nuclear ribonucleoprotein)
- RAPGEF6 (Rap guanine nucleotide exchange factor 6)
- RBL2 (RB transcriptional corepressor like 2)
- RBM3 (RNA binding motif protein 3)
- RBM8A (RNA binding motif protein 8A)
- RBMS1 (RNA binding motif single stranded interacting protein 1)
- RECQL (RecQ like helicase)
- RNF121 (ring finger protein 121)
- RNF167 (ring finger protein 167)
- RNF7 (ring finger protein 7)
- RPL32 (ribosomal protein L32)
- SEC24C (SEC24 homolog C, COPII component)
- SF1 (splicing factor 1)
- SF3B5 (splicing factor 3b subunit 5)
- SLBP (stem-loop histone mRNA binding protein)
- SMUG1 (single-strand-selective monofunctional uracil-DNA glycosylase 1)
- SNORA7B (small nucleolar RNA, H/ACA box 7B)
- SNRPA (small nuclear ribonucleoprotein polypeptide A)
- SNRPB2 (small nuclear ribonucleoprotein polypeptide B2)
- SUDS3 (SIN3A corepressor complex component SDS3)
- TAOK3 (TAO kinase 3)
- TMBIM4 (transmembrane BAX inhibitor motif containing 4)
- TMEM94 (transmembrane protein 94)
- TNPO3 (transportin 3)
- TOPORS (TOP1 binding arginine/serine rich protein, E3 ubiquitin ligase)
- TP53 (tumor protein p53)
- TRAPPC6A (trafficking protein particle complex subunit 6A)
- TRMT13 (tRNA methyltransferase 13)
- TTC14 (tetratricopeptide repeat domain 14)
- TTC9C (tetratricopeptide repeat domain 9C)
- TTF1 (transcription termination factor 1)
- UBE4A (ubiquitination factor E4A)
- UFC1 (ubiquitin-fold modifier conjugating enzyme 1)
- UFD1 (ubiquitin recognition factor in ER associated degradation 1)
- UQCRC2 (ubiquinol-cytochrome c reductase core protein 2)
- USP8 (ubiquitin specific peptidase 8)
- WDR46 (WD repeat domain 46)
- XPO7 (exportin 7)
- XRCC4 (X-ray repair cross complementing 4)
- YJU2 (YJU2 splicing factor homolog)
- YWHAZ (tyrosine 3-monooxygenase/tryptophan 5-monooxygenase activation protein zeta)
- ZBTB41 (zinc finger and BTB domain containing 41)
- ZDHHC6 (zDHHC palmitoyltransferase 6)
- ZFAND3 (zinc finger AN1-type containing 3)
- ZMAT2 (zinc finger matrin-type 2)
- ZNF226 (zinc finger protein 226)
